Organism: Drosophila melanogaster
Source: Gene Ontology annotations
Aspect: biological process
Evidence codes: TAS traceable author statement

Genes annotated directly (1):
- bab1 (bric a brac 1): involved in, TAS PMID:12459721

Further genes annotated to more specific terms (20):
- dsh (dishevelled)
- p38a (p38a MAP kinase)
- Notum (notum)
- Ask1 (Apoptotic signal-regulating kinase 1)
- mir-8 (mir-8 stem loop)
- Ddc (Dopa decarboxylase)
- dsx (doublesex)
- Hr38 (Hormone receptor-like in 38)
- mgl (Megalin)
- y (yellow)
- arr (arrow)
- wg (wingless)
- Mkk4 (MAP kinase kinase 4)
- esg (escargot)
- Pink1 (PTEN-induced putative kinase 1)
- p38b (p38b MAP kinase)
- park (parkin)
- S6kII (Ribosomal protein S6 kinase II)
- lic (licorne)
- p38c (p38c MAP kinase)

GO term: regulation of developmental pigmentation
Any process that modulates the frequency, rate or extent of the developmental process that results in the deposition of coloring matter in an organism.
Identifier: GO:0048070
Synonyms: regulation of pigmentation during development
Parent terms: is a regulation of pigmentation
Regulates: regulates developmental pigmentation
Child terms with annotated genes: regulation of eye pigmentation (7); regulation of cuticle pigmentation (10); negative regulation of developmental pigmentation (3); positive regulation of developmental pigmentation (3); regulation of male pigmentation (1); regulation of female pigmentation (1)
